SPS1/STE20-related protein kinase YSK4 (YSK4)
Therapeutic Target Database, patented-recorded target

Gene: MAP3K19
Synonyms: Regulated in COPD, protein kinase; RCK; Mitogen-activated protein kinase kinase kinase 19
Class: Kinase
EC number: EC 2.7.11.1
Function: Protein serine/threonine kinase activity, activation of protein kinase activity, signal transduction by protein phosphorylation, stress-activated protein kinase signaling cascade.

Drugs by highest clinical status
Phase 1: Quinazoline derivative 9 (inhibitor)
